# FOXD4L1 (forkhead box D4 like 1)

Organism: Homo sapiens
Source: ChEA3 tissue library, heart
Content: genes co-expressed with the factor in samples of this tissue

Co-expressed genes (299):
IFNWP19, KRT33B, CD44, ULBP2, SERPINB8, CNOT6LP1, RP11-163O19.8, LOX, TSSK5P, FAP, CGREF1, LY96, TPBG, RP11-443P15.2, EDA2R, TNFRSF10D, FST, GUCY2F, ATP10D, FAS, DAW1, CCDC80, TNFRSF10B, ITGBL1, EVA1A,
RND3, KCNMA1, MFSD2A, SPOCK1, RP11-1180F24.1, SFRP4, TBC1D2B, GPR150, RPS15AP36, LIMA1, SERPINE2, TIMP2, RAB36, HTR7P1, CATSPERE, DRAM1, ALDH1L2, CPA4, CCIN, ITGA3, RP11-154P18.2, QSOX1, AC108463.2, MICAL2, TRAV39,
MEGF6, MMP14, KCTD16, TEKTIP1, CMKLR2, SLC66A1LP, RP11-603B24.2, MYH13, TNFAIP6, ANXA5, PAPSS2, GSDME, RP11-420L9.2, SHC3, FOXD4, DPP4, RGS4, GALNT2, FTH1P23, CNGA3, CSTA, LOXL2, VAX2, GBA1, CABCOCO1,
TMEM171, SERPINE1, RP11-115L11.1, RP11-49C9.2, LTBP2, BST1, KRTAP2-3, DOK1, MFAP3L, ALG1L6P, MFAP5, SLC9A7, PPP1R18, CLCA2, JHY, LRP10, RAB11FIP5, CCN2, ITGA2, RP11-529A4.4, HNRNPA1P59, UCHL1, CTD-3199J23.6, XG, CCL26,
DDR2, PNMA2, GLIS3, GGN, PIEZO1, PGAM1P7, RP1-199J3.5, RP11-310H4.6, HHIPL1, SPRED3, HSF2BP, GBP3, RP11-339B21.8, NLRP10, AFAP1, WNK4, FAM3C2P, FMN2, NIPAL3, RECK, P4HA3, C6orf58, AC009237.16, MTX1LP, KCTD8,
HTR2A, LACC1, MMP2, P4HB, TIMM8AP1, TMC3, EDIL3, STARD5, MYO1D, CBLN3, COL1A2, AC090094.1, CDKN1A, S100A16, ITGB1, SH2D4A, AC098614.2, PLPPR2, CDH11, PXDN, PDCD1LG2, SH3BGRL3, ULBP1, ASPHD1, ANXA2,
FAM53A, MLC1, MEDAG, RPL29P19, TMEM44, CNIH3, MGARP, EMP3, KIRREL3, FN1, COL8A1, SEC61A1, MSC, SLC22A14, NNMT, TXNRD1, ADM2, IFNWP2, TRPV2, TSSK6, SPARC, ADCY7, TOR1B, ARSB, SPATA9,
AMPD2, ISY1-RAB43, GLIPR1, ALG1L13P, ADAM12, RTN4, SDHDP6, STAT1, THBS1, KCTD4, GKN2, NIBAN2, PLOD2, IL36B, SLC39A6, RP11-686D22.3, DRP2, PADI1, SUPT20HL1, KCTD11, BCAR3, RP11-585F1.6, RP11-723O4.3, CARM1LP, CYP24A1,
ZNF285BP, RUNX1, RP11-578F21.9, TMEM200A, PLK3, SLC25A43, CFAP300, SH3RF1, PHLDA3, TMED3, DUSP5P1, LOXL3, CERCAM, SEL1L3, DYNLRB2, SLC20A1, TMED7-TICAM2, DNAAF8, FSCN2, RP11-989E6.13, IGFBP7, ZPLD1, DDAH1, GNG12, AXL,
KRT7, TRIM25, AC112198.1, FNDC7, CAP1, CSGALNACT2, AP1S1, TRAM2, CDCP1, PSMD4P1, DEPDC7, TRPA1, PAPPA2, COL4A2, RP11-686D22.7, RP11-295K3.1, FAM194C, HKDC1, PTGES3P4, LOXL1, MRC2, FRMD6, ELOVL1, TBC1D2, KRT87P,
TWF1, RP5-878I13.2, PKD2, NAGLU, IRAK1, GARS1, KDELR3, ABC13-48559800H2.1, DNAI3, GALNT5, CD200R1L, GALR2, COL1A1, TMEM184B, PRKCA, CARS1, ATP8B1, IL22RA2, BDNF, BCL2L2-PABPN1, IL6, ITGB5, KIAA1549L, CDH6, RP1-186E20.1,
NMI, PLXNA3, PLBD2, PXDC1, TK2, SLC35B3, TFAP2D, CFAP157, ESYT1, SLC22A1, KLHL5, ANXA1, NT5E, SATB2, PSG5, GALNT10, ADAM9, OXTR, RP11-79D8.2, CTAGE15, MDGA1, TPST1, ARHGEF2, GAL3ST2
